Cystic renal dysplasia
Homo sapiens, Human Phenotype Ontology gene annotations

Identifier: HP:0000800
Synonyms: Bilateral cystic dysplasia; Renal cystic dysplasia; Renal dysplasia, cystic
Parent terms: is a Renal cyst

Genes with this phenotype in their diseases (8):
- TBC1D24 (TBC1 domain family member 24): DOORS syndrome (OMIM:220500, occasional)
- JAM3 (junctional adhesion molecule 3): porencephaly-microcephaly-bilateral congenital cataract syndrome (OMIM:613730, 1/3)
- BICC1 (BicC family RNA binding protein 1): renal dysplasia, cystic, susceptibility to (OMIM:601331)
- BBS12 (Bardet-Biedl syndrome 12): Bardet-Biedl syndrome 12 (OMIM:615989, 2/2)
- UGGT1 (UDP-glucose glycoprotein glucosyltransferase 1): Congenital disorder of glycosylation, type IICC (OMIM:621381, 1/1)
- BMPER (BMP binding endothelial regulator): diaphanospondylodysostosis (OMIM:608022)
- NEK8 (NIMA related kinase 8): renal-hepatic-pancreatic dysplasia 2 (OMIM:615415, 3/4)
- CPT2 (carnitine palmitoyltransferase 2): Carnitine palmitoyl transferase II deficiency, neonatal form (ORPHA:228308, frequent)

Genes in whose patients this phenotype was looked for and not seen (1):
- MKS1 (MKS transition zone complex subunit 1): Meckel syndrome, type 1 (OMIM:249000, 0/3)
